P300 18555785 Chip-Seq ESCs Mouse
Mus musculus, Enrichr library ChEA 2022

Study: PMID:18555785
Set type: target genes near binding peaks of a transcription factor in ChIP experiments
Resource: https://maayanlab.cloud/chea3/

Genes (1499):
Upf2, Ube2w, Parp1, Gapvd1, Zbtb43, G0s2, Fcrl6, Nop10, Barhl1, Lin9, Lax1, Nckap5, Rrbp1, Mrps5, Sp100, Cd84, Igfbp5, Vps39, Ifi209, Pld5, Ihh, Zdbf2, Wt1, Tmem154, Tbx19,
F3, Ufc1, Rab17, Sft2d2, Slc7a14, Rasal2, Neb, Crb2, Sox17, Hspb8, Kynu, Stk36, Kcnb2, Commd3, Lrrn4, Trmt6, Lamc1, Zap70, Ap1s3, Foxa2, Nat10, Jmjd7, Dusp12, Cdc42bpa, Cd2,
Slc40a1, Hecw2, Rab2a, Crb1, Lypd1, Gpr39, Avpr1b, Slc30a1, Gabpb1, Slc44a3, Bok, Slc12a1, Fbn1, Itln1, Ankrd16, Lmod1, Sp5, Kcnq5, Acadl, Cxcr2, Grem1, Ctla4, Msrb2, Opn3, Hdac4,
Cytip, Grem2, Xcl1, Snap25, Cntn2, Tasp1, Spg11, Lbr, Nnat, Tnr, Sema6d, Commd9, Bpnt1, Hsd11b1, Eif4e2, Pask, Mettl13, Sdhc, Nphs2, Mecom, Ly9, Tram1, Cd247, Tada1, Il1a,
Rbm44, Fmo2, Kif14, Slamf1, Cr2, Rnf24, Wdr5, Sox13, Cox5b, Ddr2, Tsga10, Rnf2, Abca1, Pirb, Eif5b, Egfl7, Hao1, Sun5, Gigyf2, Cnnm4, Tagln2, Bcl2l1, Carf, Cryga, Dynlrb1,
Pla2g4b, Hfm1, Adam23, Gli2, Lrp1b, Snrpe, Zc3h11a, Mllt10, Arid5a, Pde1a, Ankrd45, Sctr, Cubn, Ell3, Arhgap15, Ncoa3, Nos1ap, Anapc1, Enkur, Pygb, Notch2, Prim2, Serpinb8, Wfdc2, Hs6st1,
Mall, Mapkbp1, Ddah1, Mybph, Scly, Lemd1, Prex1, Frem2, Chst10, Lgr4, Sox18, Nmur1, Scmh1, Gpr45, Pla2g4a, Ptprf, Mcm6, Cst7, Cdc14a, Oip5, Duox2, Twist2, Uggt1, Spata3, Ino80d,
Ampd3, Xkr4, Trak2, Zc3h8, Itga8, Rrs1, Nme7, Ush2a, Eif2s2, Dtd1, Cdc73, Aif1l, Dnm3, Slamf9, Nucks1, Cops5, Sgms2, Chit1, Pip4k2a, Pdss1, Dmrtb1, Pde11a, Traf3ip3, Neurl3, Tanc1,
Ttll4, Cdh26, Vamp4, Stau2, Col4a4, Eif2ak4, Sel1l2, Blcap, Mreg, Angptl2, Ddx59, Gbx2, Lefty2, Depdc7, Ica1l, Zbtb41, Ywhab, Fam107b, Tnp1, Dnajc5b, Inhbb, Prdx6, Pbx1, Kif21b, Dyrk3,
Rc3h1, Fam163a, Vma22, Eya1, Rabgap1l, Thbd, Unc50, Frmd4a, Crp, Qser1, Prlh, Trpm7, Tns1, Plcg1, Dcaf6, Nckap1, Slc30a10, Smarcal1, Api5, Elk4, Kcnab2, Rgs2, Ncs1, Dst, Arl5b,
Myo1b, Pcmtd1, Mapre1, Lpcat4, Pfkfb2, Hipk3, Nek6, Ltk, Des, Spata16, Idh1, Il18rap, Lad1, Dytn, Itpkb, Pdyn, Eif2d, Pycr2, Cep170, Sdccag8, Plekhb2, Raly, Osbpl6, Tmem87a, Abca4,
Oprk1, Nrarp, Hhat, Acmsd, Tram1l1, Pign, Cnga3, Sdk1, Rgs4, Rdh10, Kif1a, Gls, Mtfr1, Arl4c, Aven, Ggta1, Mpz, Cdc123, Vash2, Rufy4, Pdcd1, Nenf, Pms1, Camk1d, Pfdn2,
Tnfsf4, Il1r2, Txndc9, Atg16l1, Wnt2b, Mars2, Pter, Scand1, Lancl1, Gtf3c4, Ptprt, Mark1, Actr1b, Sf3b1, Agps, Edn2, Mrpl44, Myef2, Mapkap1, Atp6v1h, Itga6, Marco, Capn2, Lyg1, Plcb4,
Elf2, St18, Lmx1b, Fnbp1, Trpc4ap, Kif16b, Dsel, Lrsam1, Cobll1, Slco4c1, Cdk15, Cps1, Dok5, Fcrla, Slc26a9, Chrm4, Pou2f1, Kcnj3, Stx16, Ephx1, Fmn1, Ano7, Pax8, Pigm, Etnk2,
Tmem182, Ghsr, Pigc, Scrt2, Ahcy, Mrps9, Prkag3, Wdr75, Pmepa1, F13b, Plekha6, Lypla1, Eya2, Gin1, Atic, Tm9sf4, Adora1, Gdap1, Acss2, Srxn1, Syt6, Sfmbt2, Cd101, Fam78b, Chac1,
Spata17, Il24, Olfml2b, Kif5c, Exd1, Col9a1, Acvr1, Ncoa5, Wdr64, Mrc1, Rpe, Atp9a, Sned1, Gpd2, Rbm15, Ercc5, Rif1, Wdr12, Cds2, Plcb1, Rap1a, Sstr4, Mettl8, Kin, Pax1,
Nrp2, Nek7, Dpp10, Ndufa10, Phf3, Sulf2, Tnnt2, Tmem14a, Fjx1, Piwil1, Slc19a3, Mitd1, Abo, Gorab, Rnd3, Ivd, Tbck, Nr1i3, Nvl, Ckap2l, Thnsl1, Cadm3, Npas2, Pappa2, Gpcpd1,
Nsl1, Kcnh7, Xkr9, Sumo1, Nr6a1, Cnih3, Cep350, Kdsr, Traf5, Dpt, Serpine2, Dcaf8, Pdrg1, Nkx2-2, Psmd14, Aknad1, Enah, Ap4e1, Nop58, Als2, Pigr, Mavs, Gsn, P2ry1, Neurod1,
Syt13, Prrx1, Pecr, Lpgat1, Dtl, Slc2a2, Fcer1a, Lbp, Slc4a11, Tpp2, Rd3, Irs1, Shisa4, Tpr, Cdk18, Lrrn2, Cbln4, Steap3, Cd93, Ptp4a1, Atp1a1, Rnf152, Fam174a, Mael, Cyp27a1,
Ahctf1, Gulp1, Grb14, Cops7b, Gfra4, Gcg, Fahd2a, Mcm3, Rgs13, Mdh1b, Bcs1l, Bmf, Trim2, St6galnac3, Stk17b, Fmo3, Tgfb2, Cerkl, Gpatch2, Dusp23, Ccdc93, Fgf7, Itch, Caprin1, Lrp8,
Fbxo28, Nmnat2, Serpinb5, Dhx35, Slc39a10, Asb18, Gpr160, Neurog2, Ikbke, Ino80, Ptbp2, Npepl1, Atp6v1g3, Mpzl1, Alx4, Srp14, Ralgapb, Inpp1, Cacybp, Nit1, Usp37, Rrh, Klhdc9, C1ql3, Hdlbp,
Alpk1, Psmb7, Cab39, R3hdm1, Mfsd6, Avp, Cd244a, Chd6, Prex2, Cul3, Smg7, Hnrnpu, Creb1, Atf3, Glrx2, Tfb2m, Prox1, Hspe1, Edem3, Kcnab1, Rspo4, Tmbim1, Serpinb13, Stk39, Bcl2l11,
Col3a1, Tgm7, Htr1d, Zbed6, Dnajc10, Arhgap29, Rap1gds1, Zmynd8, Rgs8, Dmap1, Vangl2, Blzf1, Phf20, Btbd3, Wdr38, Spag16, Ift54, Tnni3k, Mrps14, Cdk5r2, Lrrc52, Usp20, Golt1a, Dstyk, Ubxn4,
Bend6, Uxs1, Nfatc2, Rprd1b, Lrrfip1, Mdm4, Ank2, Pdc, Dennd1b, Sla2, Efhd1, Il2ra, Fzd5, Trim44, Snai1, Myo3a, Fam124b, Gss, Elp4, Pla2r1, Rnpep, Stard7, Fsip1, Nbeal1, Copa,
Fam168b, Thap4, Emcn, Dars2, Dync1i2, Negr1, Bmpr2, Tmem131, Clasp1, Spred1, Haus2, Asxl1, Arpc5, Mstn, Cacna1s, Ralb, Chrng, Hdc, Rims1, Eeig1, Sell, Zfp64, Nebl, Rbms1, Xrcc5,
F5, Il10, Irf6, Tmx4, Itm2c, Kif18a, Hsfy2, Garnl3, Agfg1, Cxcr1, Pdp1, Armc1, Rgs5, Tmem185b, Lypd6b, Slc27a2, Acoxl, Drc8, Dnpep, Cr1l, Hspd1, Satb2, Gsta3, Myoc, Pik3c2b,
Lhx9, Slc16a14, Mr1, Sack1c, Vwc2l, Il19, Ppp2r5a, Unc80, Arhgef4, Itih5, Sec16b, Ccl20, Hnrnpa3, C1ql2, St8sia6, Arpc2, Nphp1, Vps4b, Mier1, Rapgef1, Dusp2, Stk35, Prrg4, Edn3, Sephs1,
Fam20b, Tgfbrap1, Chst14, Ankar, Acss1, Hjurp, Hmcn1, Ano3, Slamf7, Fam178b, Sycp2, Eeig2, Rgs1, Uck2, Ddx18, B3galt2, Exosc2, Nuf2, Mybl1, Prdm14, Serpinb10, Ccdc32, Lmo4, Tank, Pdha2,
Rp1, Ugt1a5, Vil1, Teddm1a, R3hdml, Cacnb4, Kcna4, Tshz2, Armc3, Mafb, Aplnr, Ctdspl2, Elf3, Sack1d, Tmem183a, Rtf1, Ankmy1, Dhx9, Serpinb7, Psmf1, Mpped2, Dennd1a, Ccdc121, Rnf149, Cwc22,
Fshb, Apip, Tatdn3, Fmnl2, Cryz, Aim2, Flrt3, Mfn1, Lactb2, Raph1, Nxph2, Arsj, Ube2t, Fam135a, Tmco1, Sntg1, Ptma, Phlpp1, Gpr171, Vangl1, Cyp20a1, Cat, Ttbk2, Fmn2, Glul,
Aldh9a1, Rgl1, Ipo9, Bub1b, Wdr76, Col5a2, B4galt5, Slc32a1, Inpp5d, Gtf3c3, Ramp1, Slc9a8, Kdm5b, Susd4, Sgk3, Tbc1d2, Scn7a, Prnd, Lamb3, Sardh, Col5a1, Ptpra, G6pc2, Foxd2, Cdan1,
Eif3j1, Tcf15, Sp3, Aspm, Serpinb11, Mrpl30, Abcb11, Bend7, Lin7c, Mgat4a, Znhit6, Sec16a, Dedd, Mixl1, Slc45a3, Cdh7, Psen2, Cnn3, Mgst3, Pamr1, Cdh22, Lonrf2, Gnas, Itgb6, Eif3m,
Cep152, Sptlc3, Pogk, Cnnm3, Macrod2, Igsf9, Fbxo36, Gpc1, Usp6nl, Adora3, Pfdn4, Lyplal1, Olfml3, Il1rl2, Esrrg, Creg2, Slc12a5, Tstd1, Cd46, Rev1, Shc4, Ralgps2, Slamf6, Bmp2, Tubgcp4,
Lamc2, Mrps26, Rpl34, Dnmt3b, Nxt1, Rassf2, Yme1l1, Rad23b, Tm4sf20, Tmem198, Soat1, Pex19, Tet2, Gins1, Trip12, Il1rl1, Stat1, Magi3, Fmo1, Zranb3, Abtb2, Stat4, Il18r1, Myl1, Slc41a1,
Gad2, Rpl37a, Insig2, Ndufb3, Nms, Nav1, Tnfrsf11a, Wdr26, Fev, Mogat1, Galnt3, Nfasc, Dnajb2, F11r, Kcnb1, Abl1, Gpr155, Pikfyve, Sccpdh, Cfc1, Usp40, Ptpn1, Manba, Cstf3, Fubp3,
Zbtb37, Cspp1, Dhx36, Tmem37, Adcy10, Duox1, Dlx2, Papss1, Pfkfb3, Atp1a4, Apcs, Fhl2, Farsb, Noxa1, Pnkd, Nr4a2, Pth2r, Npl, Gpa33, Sema4c, Ptgs2, Ildr2, Skil, Rb1cc1, Klf7,
Ptpn4, Nck2, Slc24a3, Sele, Rrp15, Jph1, Sertad4, Gpr176, B3gat2, Fam72a, Kcnj10, Kmo, Nr5a2, Abi2, Tram2, Ptgfrn, Pcmtd2, Tnn, Tor3a, Abhd12, Agxt, Tox2, Rab14, Dtwd1, Khdrbs2,
Hnf4g, Fmod, Nppc, Cth, Atf6, Acbd6, Col20a1, Hspa12b, Xirp2, Pdhx, Cbfa2t2, Uhmk1, Usp8, Rgs16, Atp2b4, Prpf18, Commd7, Ankrd39, Sphkap, Cttnbp2nl, Itpka, Rapgef4, Tmem81, Inha, Pigk,
Bche, Inpp4a, Echdc3, Chi3l1, Kctd3, Cpa6, Nek2, Sgpp2, Ppfia4, Rpl7, Ncoa6, Kcne4, Pard6b, Dis3l2, Acvr1c, Capn3, Pkp1, Tor1aip2, Npbwr1, Ryr3, Spats2l, Prnp, Gpr35, Itpripl1, Scn3a,
Scn9a, Ncaph, Dner, Bbox1, Tcea1, Ttl, Rcsd1, Pbx3, Plekhm3, Gpr37l1, Stx6, Kctd18, Banf2, Dbh, Fcer1g, Sgk2, Bdnf, Rag2, Fam78a, Bfsp1, Slc20a1, Stk25, Pax6, Myog, Arl8a,
Usp21, Cse1l, Sulf1, Lgsn, Stk11ip, Hes6, Lelp1, Slc22a15, Slc35f5, Ppp1r15b, Btg2, Gtsf1l, Slc67a2, Itga4, Ralgapa2, Ube2v1, Rasgrp1, Ass1, Angptl1, Gjd2, Bhlhe23, Ppp1r16b, Akirin2, Tyro3, Thsd7b,
Il20, Trit1, Rgs7, Cldn11, Secisbp2l, Farp2, Cpxm1, Usp50, Casp8, Prom2, Gpr21, Ppox, Kcnt2, Pam, Tbx15, Abl2, Gpr158, Lhx8, Kcng1, Camk1g, Zfhx4, Xrn2, Tmem9, B4galt3, Bcas1,
Igfbp2, Cacna1b, Ly75, Acbd3, Ppdpf, Mpp4, Prkcq, Mkks, Ndufs2, Otor, Phf21a, Tsn, Wnt10a, Ier5, Ddx27, Zcchc2, Baz2b, Gpr52, Meig1, Sord, Mbd5, Rbbp5, Atrn, Tnik, Pde4dip,
Klhdc8a, Col11a1, Arfgef1, Epha4, Lefty1, Ubox5, Hsd17b7, Bcl2, Mmadhc, Meis2, En1, Tnfsf18, Nkx2-4, Eif4e, Elf5, Mgat5, Stam, Dnajc24, Nab1, Otud1, Traf1, Atp1a2, Ppa2, Rabif, Crispld1,
Serpinc1, Cst3, Ncoa2, Ncf2, Ube2e3, Chst1, Rpl6, Klhl20, Apoa2, Tcp11l1, Cdh20, Prmt6, Ankrd44, Col25a1, Ccdc150, Prr5l, Rbm17, Col4a3, Apbb1ip, Batf3, Casq2, Rgs18, Cd302, Rab3gap2, Gmppa,
Sag, Nhlh1, Ppp1r12b, Rxrg, Cfhr1, Abca12, Insm1, Ubr1, Lrp4, Slc44a5, Pde7a, Ube2f, Nop56, Csnk2a1, Tnni1, Cd28, Arfgef2, Spp2, Rassf5, Cd34, Immp1l, Dut, Rcn1, Dab2ip, Cyb5r1,
St8sia4, Nsun6, Adipor1, Stradb, Upp2, Wdfy1, Adnp, Sestd1, Fastkd2, Ift70b, Serpinb12, Il1b, Ptpn14, Akt3, Slc2a8, Angpt4, Otos, Il12a, Asb1, Itih2, Tbc1d8, Ctcfl, Cacna1e, Mrpl15, Kiss1,
Tlk1, Prelp, Tspan18, Tgm3, Polr3k, Fbln7, Arhgap40, Srgap2, Fam171a1, Plxdc2, Igsf8, Astn1, Mtx2, Ctnnbl1, Tgm5, Rpl31, Phactr3, Mertk, Dgkd, Pax3, Pm20d1, Shf, Pid1, Cd44, Ly96,
Ogfrl1, Zc3h6, Exo1, Olfm3, Syt2, Uchl5, Ctdsp1, Alpi, Aox1, Ola1, Rprm, Adra1d, Vstm2l, Cd55, Ccdc73, Ncstn, Mme, Il17f, Efhc1, Optc, Boll, Fmo4, Mybl2, Fn1, Atp1b1,
Chrnd, Ivns1abp, Il1r1, Smox, Slc16a1, Mc3r, Erbb4, Degs1, Clk1, Eps8l3, Slc11a1, Fam171b, Ikzf2, Sp140, Rnasel, Rin2, Tgm2, Smap1, Pdcl3, Kif26b, Xpr1, Sall4, Tiprl, Pla2g4d, Frmd5,
Cenpl, Gpbar1, Mapkapk2, Chgb, Rhbdd1, Pkhd1, Lmbrd1, Lman2l, Kifap3, Tmem63a, Olfm1, Ppp1r7, Man1a2, Slc5a12, Ppip5k2, Ehmt1, Gatm, Cenpf, Adar, Pdk1, Cfh, Jag1, Rsu1, Rcor3, Ccdc34,
Serpinb2, Slc12a6, Ubr3, Vsig8, Prokr2, Ggt7, Ehd4, Fermt1, Syt14, Foxo6, Ralgps1, Ptpn18, Glrb, Trpm8, Rab3gap1, Stam2, Asnsd1, Ptprc, Slc1a2, Cd82, Htr2b, Mlph, Mageb3, Timm17a, Abi1,
Scyl3, Tspan2, Fzd7, Src, Ehf, Atp8b4, Galnt13, Traf6, Mettl14, Ecel1, Lyg2, Tmem70, Gpr55, Nacc2, Slc9a4, Ppp1r1c, Ciao1, Psmd1, Qsox1, Muc15, Gpr161, Il15ra, Selp, Top1, Smyd2,
Ints7, Slc19a2, Ebf4, Agap1, Lgr6, Osgepl1, Phlda3, Gpr25, Dusp10, Slc9a2, Prdm11, Emilin3, Dclk1, Fam98b, Ppp3ca, Bzw1, Esf1, Zeb2, Lmx1a, Fcrlb, Cops8, Tdrd5, Smyd3, Slitrk3, Fcamr,
Tmeff2, Setx, Paqr8, Msc, Sirpa, Resp18, Nmd3, Vim, Gmps, Slc23a2, Hsd17b12, Lhx4, Ccnyl1, Tmem163, Ndufs1, Creg1, Rps6kc1, Ada, B3galt1, Cnih4, Plcl1, Elovl6, Actr5, Uap1, B3gnt7,
Celf1, Megf6, Rfx8, Pi15, Vcpip1, Snrpb2, Ndrg3, Kcnk2, Fibin, Srp9, Col19a1, Hlx, Cacnb2, Dbi, Lct, Blvra, Lrrc57, Nuak2, Cdh4, Rad51, Med27, Imp4, Ism1, Aqr, Cflar,
Kcnip3, Nhej1, Terf1, Il17a, Icos, Cdh19, Zhx3, Ttc14, Ier5l, Coq10b, Apobec4, Fbxo3, Mal, Pabpc1l, Zc3h15, Lypd6, Prg4, Bard1, Ptpn7, Ifi211, Ankrd23, Rbm18, Extl2, Usf1, Chml,
Trpa1, Thbs1, Kcnj13, Angel2, Crygd, Ttc17, Strbp, Scg2, Fcgr2b, Pcsk2, Rgs20, Vapb, Sh3bp4, Tmc2, Mff, Fam117b, Slamf8, Slc4a3, Arhgap30, Hibch, Csrp1, Vav2, Dock10, Rxra, Bag2,
Tsen15, Plxna2, Pak6, Kcnj9, Yod1, Cyp24a1, Slc24a5, Rab23, Adamts4, Capn8, Bmp7, Qtman, Tmcc2, Ngef, Aff3, Cd48, Kcnh1, Mga, Zbp1, Chmp4b, Cnst, Map4k4, Ndst3, Lmo2, Pcp4l1,
Ldlrad3, Arhgap11a, Qrfpr, Slco5a1, Speg, Camk2d, Nsfl1c, Tmem177, Morn1, Actr3, Casq1, Klhl12, Ccnt2, Arhgap21, Cdca7, Ctse, Pard3b, Tmem87b, Nif3l1, Pgap1, Armc9, Cxcr4, Galk2, Ttll11
